Set: connective tissue
Species: Homo sapiens
Database: Harmonizome dataset TISSUES Curated Tissue Protein Expression Evidence Scores
Description: The tissue which binds together and is the support of the various structures of the body. It is made up of fibroblasts, fibroglia, collagen fibrils, and elastic fibrils. It is derived from the mesoderm and in a broad sense includes the collagenous, elastic, mucous, reticular, osseous, and cartilaginous tissue. Some also include the blood in this group of tissues. Connective tissue is classified according to concentration of fibers as loose (areolar) and dense, the latter having more abundant fibers than the former. (BRENDA Tissue and Enzyme Source Ontology, BTO_0000421)
Set type: tissue
Association: protein-tissue associations by integrating evidence from manual literature curation
Measurement: association by literature curation

Genes (1045):
APOBEC1 FSHR PRDX2 LAMP2 HTATIP2 COL24A1 TFPI2 CREBRF CCT6A ZSCAN30 RAB3IL1 FCRLB DIP2B AKR1C1 CSF2RA SLC66A3 PRIMPOL RECK IGFBP6 PTP4A3 PHB1 STIP1 SLC25A25 PEDS1 BHLHE40
SH3BP4 EXOC4 CALD1 NEU1 H3-3B KDM2B PPA2 SLC2A1 CYB5D2 DKK1 RNF166 DYNC1I2 EIF2S1 IGFBP4 PCBP2 ACAD8 RPS20 MRPL45 FOXF1 PATL1 CLEC3A ZNF385B ATP6V1E1 PGAM1 PNPLA8
PPP1R18 MOV10L1 ITLN1 PPIA RUNX2 GPHRB AKT1S1 CNMD PARVA DARS1 ETFA LDHB SPP2 HSPA1B RAP1B GLTP RNF25 TTC41P TM6SF1 PAPPA MIB2 ACTR1A MFAP3 EED OMD
TRIO PLEKHH2 SLC66A1 ENO2 BMP5 CCL7 PCBP1 XPNPEP1 SFRP1 ACTL6B EEF1D MAP1B NEU4 PRPS2 RPL26 UCP1 CDC42EP5 PLEKHG5 NGRN ALKBH1 AJAP1 PARK7 LGALS3BP PPP1R8 SCARB1
GANAB GRB2 MMP19 RBM4 AMPD3 THBS2 INA TF BTN3A1 COL11A2 CRTAC1 MEI1 NEUROD1 CLK1 HSPA4 PSMA7 CCL13 FAIM2 OAZ1 TUBA1C STMN1 CC2D1A ASPN COL9A3 CZIB
CTSK GALNT14 ALDH4A1 MC1R ZDHHC17 ECHDC3 DSTN TNFAIP6 TBC1D22B FAP RMC1 MAP3K8 AP3M1 C1orf54 DPYSL5 IL6ST KDELR1 COL9A2 RPS13 TPRA1 UQCRC1 PLEKHM2 STRAP ANXA7 ITGA3
PMP22 HR SDC1 HBG2 CRYM MDH1 CCNL2 CBX1 TUBB2A CCDC6 KDELR3 ADIPOQ TMEM184B GOLT1B IFI44L HSPD1 SYVN1 LY6K RRAS PLTP PDE3B TSPAN31 TPM2 IFIT1 ALB
RACK1 SETD2 GREM1 RPS6KA4 THAP1 SPDL1 HOXC9 PFDN5 EIF4B ITM2C HAUS3 ZFP37 GOSR2 PCCB ERCC4 DNAJB12 MDM2 KRR1 HOMER1 CHMP3 C6orf89 HNRNPL IKZF5 ARRDC2 PGS1
THBS4 ERP29 TMOD2 MRPL17 CTSS TAGLN3 RET PIK3AP1 CD47 TMEM254 FARP1 CERT1 RIPK2 PRSS36 LILRB5 ADIRF CALM3 QTMAN CD36 PYCARD ANTXR2 MBD1 PDXP TBC1D3 ACADM
IFNGR2 MATN3 TBC1D3B PAN3 TNC DPYSL3 B4GALT2 ARHGEF6 CAP1 IL24 ARL6IP5 VTA1 PDZD11 MCM3 PPP2CB KIF16B ASB14 NDFIP1 GLUD1 IDH1 ZNF414 COTL1 FGGY AR VIPR2
PAFAH1B2 PHOSPHO2 UQCR11 PGR OLR1 COL11A2P1 SSX2B SDF4 NCK1 NCF1C ADIPOR1 TWF1 PNOC TTC19 CCN4 CFLAR KDM5C SYTL3 HADHB PCOLCE2 TRIM62 DPYSL2 IGKC ELOVL5 ABL1
HBG1 ARL3 SPG21 ADI1 PSMD2 PGLS MGLL GJC2 SEPTIN5 TIMD4 PIGC ACO2 CALM1 SCFD1 XPO5 BMPR2 TIMP1 VNN2 NFATC4 SLC22A20P ITGB3 RCAN2 CCT2 PARP2 ECH1
SSX1 NADK HMGN5 IL15RA CD44 RPS5 ZNF511 NSUN5P2 HMGA2 FSTL1 CPA3 ETAA1 NDFIP2 GDF10 ALDH1L2 CHMP6 NACA3P RNF114 NEK9 MEDAG TUBA1A P4HB FLNC AKR1B1 ERAP1
GALC P3H2 ADAM17 SMPDL3A NBL1 ATP2B1 ID4 G3BP1 PTGS2 IDH3A ZZZ3 GNAI1 FSD1 EIF3M COL6A1 POM121 PGK1 POM121C RAN PPP1CB GCLC LRRC8A CCNG1 SEPTIN11 TGIF1
STC2 MMP3 FBN1 EIF4A1 XRCC6 INSR SF1 TUBB4B CADM1 ANXA6 TTR NCF1 ATP6V1C1 H2BC14 FOXO1 MTR HDLBP GOLGA5 EFEMP2 CMBL MMP9 UCK2 MTHFD1 PSMA1 CIDEC
CHI3L1 SH3GLB2 BCL2L2 LOXL1 GSTM2 PRDX6 HOXC6 FUBP1 PRMT2 GAPDH SLAMF7 PPP1CA ZFYVE1 KLC3 NMNAT1 TMED4 DGLUCY PSMB3 SLC37A2 TMOD3 ARID4B S100A4 GPSM1 MICA AOAH
TXN2 STAT5A USE1 NALCN CACNA1C WDR81 TET2 OLFML3 DEPP1 VIT RBM26 TUBB2B AHSG CKB SLC29A3 RPSA RNPC3 METTL17 HYCC2 RB1CC1 RPS18P12 UNC13D UBA1 STX1A MPST
ACAT1 IMMT FNTA HMGCS1 HSPA5 CCL28 ENTPD1 AHCYL1 SACK1G RPL11 ACSF2 RSAD1 ALKBH4 CXCL6 TCAIM GDF5 MCTS1 KCNT2 KAT5 VEGFB LARP6 ERCC2 TBP MRPL58 PSMA2
VOPP1 SH2D4A DLX5 ZNF695 CAT ATP6V0D1 MMP13 ACAT2 SHC1 PTK7 HESX1 CCN2 TTN EIF3I USP6 PPP2R3C MRAP SLC35D4 RHOA ST7 ZNF211 DERA FH YIPF2 AXL
PRDM8 HGF RAB1B SS18L1 ALDOA FCGR3A PTPN13 LRP5 PID1 RUVBL1 PRRX2 CDC42 PANK3 RILPL1 NAGK SLC2A9 CR2 ESD COL3A1 RNF41 GPR162 HTRA1 XRCC5 KTN1 VDAC1
RADX TUBB LRPAP1 ARSJ RBMS3 VIM SDC4 DPP7 COL19A1 CAV1 NR2C2AP ACOT12 ATIC HNRNPA2B1 OXCT1 GTF2H5 UBE2K RNASEH2C CANT1 PITPNA EIF4A3 LGALS12 ITGA11 SMC1A SLC2A3
MTFMT PRRT3 PPP2CA CAD DMGDH LMNB1 XPA PA2G4 CD68 SERPINH1 CDH11 ME1 ZNF221 ANXA5 SNRPG CNBP SLC15A3 CHN1 SCYL2 ZFYVE28 COL1A1 TCF4 NBN HEXA BZW1
RPL15 SMUG1 CCT7 QSOX1 RELA TCIRG1 SPPL2A ARID5A COL2A1 DDX49 ATP5F1A CHMP1A KYNU SLC44A1 RBBP6 HYAL2 HDHD2 CNEP1R1 LGALS1 GSTP1 CARD9 SNAPIN GPT2 TXN RPL7
CUL4B GALT SLC3A2 UBXN11 ATM LAMC2 HNRNPH3 HNRNPK TIPRL ENO1 SP7 PAPLN CST9 NAA15 NDUFAF4 ITPA CFL1 ECHS1 VDAC2 HPSE EI24 CILP CTSC TENT5A SSX2
PSMB6 FCER1A SH3D19 KIF18A ASAH1 STRBP CCDC80 PREPL ITGA7 MALL UBE2D2 CUL9 TGM3 SYNE3 CDK5RAP3 CEP295 NRAS CISD2 CACNA1B UBXN2A COL27A1 FOXO3 ACACB PLEKHA7 EHBP1
RTN4 SCD ROBO4 ELOVL1 CRCP DNAJC2 EIF3CL MESD ZNF185 SUMO2 ATP5F1B NTRK1 CCT3 MRPL20 FBLN2 EEF1B2 LUM RAPH1 DEPDC1 MKLN1 GDI1 BANK1 LIN7C HNRNPA3 SNORA29
PPA1 PLOD2 DGAT2 AAAS IGFBP5 PEBP1 CBX3 NR3C1 CANX TOMM20 CALB2 VTI1B FAM13A PDHX HAPLN1 FBXO44 DDAH1 TPP1 TREM1 HINFP RBMX CALR FAM3C UCP2 PSMC3
IDO1 GALNT15 ARHGAP18 YWHAZ BLVRB ZNF628 VPS72 PPP2R2A SCAMP5 TBC1D3F ALPL HNRNPH1 NDUFS3 ARL5B ECM1 FABP7 RRAS2 GAK ANP32A SERPINB6 FPGS SLC35B2 ACAN PDIA3 RSU1
DDAH2 HELQ BBS9 PSMC2 AVPI1 HSP90AA1 XYLT2 TIMM50 FGFR1 RPL34 TINF2 GUSB NFATC3 PAMR1 NDUFS1 SSX3 TMEM91 TGS1 SMARCD3 VCAN NUDT1 CXCL16 CDCA2 HAUS7 SPECC1L
PUM3 ATP7A CNNM3 COQ5 RGS12 RAD52 MARCO WDR1 ATP5MJ TUFM EVA1B CCR3 NR4A2 ERLIN1 TXNRD1 BIN1 TMEM204 RPS18 RBMXL1 GPR132 TAGLN PSMB2 SERPINB3 NOS2 PHC3
ITGB2 NME1 SDHA PEX6 APP AADACL2 PRDX1 S100A6 H3-3A YJU2B RDH11 EIF5A AEBP1 PLIN1 SUMO1 PKN1 CENPL ADAP1 PKM TIMP2 MAP7D3 UCHL1 MCFD2 MOXD1 BMP2K
ANO6 PDCD6IP ARHGDIA TBC1D10A EIF3C MSX2 HLA-DRB4 TMEM41A AQP7 CLCN7 ACP5 CDK7 TNFRSF10B NLRX1 GNAS PPWD1 TNFRSF10D COL6A3 PELI3 ALDH2 CAPZA2 SEPTIN2 C1QBP VPS37A GALNT5
TRIM5 RPP30 FN1 ABR FKBP7 CILP2 PTGS1 PPP1R1B GPHRA MCUR1 LOXL2 CD74 CUEDC2 PHEX PLD1 DTNB PANX1 MBTPS2 HNRNPC PTK2 TPM1 ACTB TRIP11 ATP5F1C COMP
TPI1 HSPA9 SNRPB HOXB5 YARS1 NGEF ATF4 BEST1 SDC2 ARHGAP1 DUT SERPINF1 EHD2 CCL8 AKR7A2 ACTG1 LTBP2 SS18 SNRPN PTPRC CRIPTO MMP1 GABRB3 CDC123 PSMD14
BHMT2 COL5A2 NPTX1 NEDD8 CST3 TM4SF19 APOA1 MECOM RAD17 DDOST HSPG2 USP38 ZBTB7B ANXA2 CCKBR GDF15 MAVS APOBEC3G TPR SMPD1 NSMCE4A CXCL12 NID2 FERMT2 PARP1
DBN1 ACTR1B ATP6V1G2 CYBRD1 F5 GPD2 ICA1 IL6 UBE2D3 SERPINB4 TPM4 FOXD4 UQCRC2 ELN TIMM22 EIF3E IDH3B SMG8 PTP4A1 CALM2 TXNL1 FSCN1 CAPZB UQCRB PEDS1-UBE2V1
TAF3 PRPS1 TSC22D3 BMP6 CD109 YWHAE ZNF75D ITGA10 ZBED8 APMAP ACP1 NACA EEF2 ANP32E GRN LAG3 CCT5 IL20RA ZNF449 MBTD1 ADGRE5 COL16A1 ACAA2 PHF5A HNRNPA1
DDX24 TMEM119 UBE2N USB1 DOCK11 PRSS1 FAAP20 BGN GLA POLR1F AASDHPPT CS NFYC HERPUD1 CAMK2N1 FGFRL1 TCEA3 ZNF770 ENPP1 EPYC PAPSS2 NR1H2 TRMT5 PPP2R1A PEX26
DCAF8 AOC3 CCND3 TRIB2 CHI3L2 IL34 YWHAG GSC GALNT16 SH3BGR ATAD1 PRDX3 TARDBP AARS1 COL6A2 TNFRSF10C ZNF429 PRG4 PRDX4 PISD ANGPTL4 TAP2 SERPINA1 ADSS1 CRELD1
HSPA1A ZFYVE19 STC1 PXDN ZNF12 CCT8 SLC35A2 SNX17 TPM3 ZNF773 CHD9 PAAF1 SCARA5 ICE2 NDST1 PCM1 ASB7 PPARG CRMP1 MAP7D1 PSME1 COL22A1 IL36B YIPF1 LTBP1
GATD3 AQP1 MTERF2 STK4 PLA2G2A SDHB RRAGB FEM1C ACACA NEDD4 SELENBP1 SHOX2 CD28 ARPC2 SYNCRIP MCL1 FKBP11 UBR7 ARMCX6 MLLT3 TUBA1B CNOT1 ARHGAP24 HSPA8 MRPL24
ATAD3B RHBDF2 RBM14 HDAC3 GPC1 ZDHHC13 TCTN2 CRLF3 SLC12A9 CELF2 ERH EFEMP1 PCMT1 YIPF5 ACTR3 AFP EIF3L TOMM40 MEPE CRY1
